Stem cell, Heart
Mus musculus, CellMarker 2.0

Cell Ontology: CL:0000034
Papers: Single-cell expression profiling reveals dynamic flux of cardiac stromal, vascular and immune cells in health and injury. eLife 2019 (PMID 30912746) | An OTX2-PAX3 signaling axis regulates Group 3 medulloblastoma cell fate. Nature communications 2020 (PMID 32686664)
Tissue: Heart
Condition: normal

Marker genes (3):
- PDGFRα: experiment (PMID 30912746)
- SCA1: experiment (PMID 30912746)
- Sox2 (SRY (sex determining region Y)-box 2): experiment (PMID 32686664)
